Organism: Caenorhabditis elegans
Source: Gene Ontology annotations
Aspect: molecular function
Evidence codes: IBA biological aspect of ancestor; ISS sequence or structural similarity

Genes annotated directly (2):
- daf-1 (Cell surface receptor daf-1): enables, ISS PMID:2160853
- daf-4 (Cell surface receptor daf-4;Serine/threonine-protein kinase receptor;receptor protein serine/threonine kinase): enables, IBA

GO term: transforming growth factor beta receptor activity
Combining with a transforming growth factor beta (TGFbeta) and transmitting the signal from one side of the membrane to the other to initiate a change in cell activity by catalysis of the reaction: ATP protein serine = ADP + protein serine phosphate, and ATP + protein threonine = ADP + protein threonine phosphate.
Identifier: GO:0005024
Synonyms: TGF-beta receptor activity; TGFbeta receptor activity; TGFbeta-activated receptor activity; TGFbetaR; transforming growth factor beta-activated receptor activity
Parent terms: is a transmembrane receptor protein serine/threonine kinase activity
